Follicular dendritic cell, Spleen
Mus musculus, CellMarker 2.0

Cell Ontology: CL:0000442
Papers: A Novel Image Analysis Approach Reveals a Role for Complement Receptors 1 and 2 in Follicular Dendritic Cell Organization in Germinal Centers. Frontiers in immunology 2021 (PMID 33912182)
Tissue: Spleen
Condition: normal

Marker genes (1):
- Cripto (cripto, EGF-CFC family member): reported as CR1; experiment (PMID 33912182)
